calcineurin complex
Aspergillus nidulans FGSC A4, Gene Ontology annotations

A heterodimeric calcium ion and calmodulin dependent protein phosphatase composed of catalytic and regulatory subunits; the regulatory subunit is very similar in sequence to calmodulin.

Identifier: GO:0005955
Synonyms: protein phosphatase type 2B complex
Parent terms: is a protein serine/threonine phosphatase complex; is a intracellular protein-containing complex
Aspect: cellular component
Evidence codes: IBA biological aspect of ancestor; IEA electronic annotation

Genes annotated directly (2):
- cnaB (calcineurin regulatory subunit B): part of, IBA; IEA
- cnaA: part of, IBA
